Disease: dilated cardiomyopathy 3C
Species: Mus musculus
Database: Alliance of Genome Resources disease annotations
Description: A dilated cardiomyopathy that is characterized by severe arrhythmogenic dilated cardiomyopathy (DCM) with onset as young as the teen years but usually in the third to fifth decades of life and that has material basis in mutation in the gene encoding emerin (EMD) on chromosome Xq28.
Identifier: DOID:0051073
Synonyms: CMD3C
Parent terms: is a X-linked monogenic disease; is a dilated cardiomyopathy
Evidence codes: IEA electronic annotation

Associated genes (1):
- Emd (emerin): implicated via orthology, IEA based on EMD (Hsa)
